Gene set: Proteins Involved in Migraine
Species: Homo sapiens
Database: Enrichr library Elsevier Pathway Collection
Set type: genes taking part in a curated pathway
Resource: http://www.transgene.ru/disease-pathways/

Genes (42):
TGFBR2, SCN1A, ICAM1, GRIN2B, ADCYAP1R1, KCNK18, PRL, ADCYAP1, HTR7, BDNF, TRPA1, HTR1A, MTHFR, ATP1A2, HTR1B, TRPM8, IFNB1, CALCA, IL6, TNF, ACE, SLC6A4, ADORA2A, RAMP1, VIP,
IL10, EDN1, HTR1D, CRP, NOS1, TGFB1, ADM, HTR2B, NOS2, HTR2C, ESR1, INS, TRPV1, HTR1F, CACNA1A, PGR, AQP1
